Organism: Mus musculus
Source: miEAA, GO Annotations indirect mature

microRNAs (146):
mmu-miR-495-3p, mmu-miR-19a-3p, mmu-miR-466o-5p, mmu-miR-466b-5p, mmu-miR-466o-3p, mmu-miR-181a-5p, mmu-miR-5125, mmu-miR-155-3p, mmu-miR-466f-3p, mmu-miR-129-1-3p, mmu-miR-302d-3p, mmu-miR-181b-5p, mmu-miR-128-3p, mmu-miR-297a-5p, mmu-miR-883a-5p, mmu-miR-362-5p, mmu-miR-291a-3p, mmu-miR-335-3p, mmu-miR-30c-5p, mmu-miR-134-5p, mmu-miR-146a-3p, mmu-miR-705, mmu-miR-674-5p, mmu-miR-466c-5p, mmu-miR-203-5p,
mmu-miR-5127, mmu-miR-34a-5p, mmu-miR-466g, mmu-miR-294-3p, mmu-miR-1192, mmu-miR-27a-3p, mmu-miR-129-5p, mmu-miR-1897-5p, mmu-miR-137-3p, mmu-miR-185-5p, mmu-miR-539-3p, mmu-miR-141-3p, mmu-miR-30d-5p, mmu-miR-384-5p, mmu-miR-466l-3p, mmu-miR-106b-5p, mmu-miR-3473d, mmu-miR-20a-5p, mmu-miR-1896, mmu-miR-100-5p, mmu-miR-302a-3p, mmu-miR-30b-5p, mmu-miR-340-5p, mmu-miR-3108-5p, mmu-miR-351-5p,
mmu-miR-223-3p, mmu-miR-466l-5p, mmu-miR-200c-3p, mmu-miR-3064-5p, mmu-miR-582-3p, mmu-miR-687, mmu-miR-760-3p, mmu-miR-15a-5p, mmu-miR-466i-5p, mmu-miR-380-3p, mmu-miR-302b-3p, mmu-miR-490-3p, mmu-miR-33-5p, mmu-miR-669b-5p, mmu-miR-200b-3p, mmu-miR-3110-5p, mmu-miR-680, mmu-miR-5101, mmu-miR-362-3p, mmu-miR-30a-5p, mmu-miR-3067-5p, mmu-miR-301b-3p, mmu-miR-690, mmu-miR-149-5p, mmu-miR-30e-5p,
mmu-miR-381-3p, mmu-miR-1983, mmu-miR-466d-5p, mmu-miR-466a-5p, mmu-miR-298-5p, mmu-miR-1941-3p, mmu-miR-125b-5p, mmu-miR-466e-5p, mmu-miR-124-3p, mmu-miR-29b-2-5p, mmu-miR-103-3p, mmu-miR-105, mmu-miR-493-3p, mmu-miR-7b-5p, mmu-miR-144-3p, mmu-miR-758-3p, mmu-miR-129-2-3p, mmu-miR-130b-3p, mmu-miR-466i-3p, mmu-miR-34b-5p, mmu-miR-3076-5p, mmu-miR-291a-5p, mmu-miR-26a-5p, mmu-miR-295-3p, mmu-miR-122-5p,
mmu-miR-3473c, mmu-miR-17-5p, mmu-miR-541-5p, mmu-miR-3470b, mmu-miR-146a-5p, mmu-miR-425-5p, mmu-miR-504-5p, mmu-miR-692, mmu-miR-296-3p, mmu-miR-1199-5p, mmu-miR-7a-5p, mmu-miR-873a-5p, mmu-miR-3085-3p, mmu-miR-378b, mmu-miR-434-3p, mmu-miR-200a-3p, mmu-miR-501-5p, mmu-miR-3087-3p, mmu-miR-3095-5p, mmu-miR-10a-3p, mmu-miR-466n-5p, mmu-miR-99b-5p, mmu-miR-27a-5p, mmu-miR-466p-5p, mmu-miR-466k,
mmu-miR-669f-3p, mmu-miR-9-5p, mmu-miR-324-3p, mmu-miR-291b-5p, mmu-miR-703, mmu-miR-412-3p, mmu-miR-150-5p, mmu-miR-3089-5p, mmu-miR-208a-5p, mmu-miR-125a-5p, mmu-miR-24-3p, mmu-miR-1195, mmu-miR-155-5p, mmu-miR-140-5p, mmu-miR-466m-3p, mmu-miR-568, mmu-miR-1187, mmu-miR-3098-5p, mmu-miR-329-3p, mmu-miR-99a-5p, mmu-miR-669d-5p

microRNA set: osteoclast differentiation (GO:0030316)
